ZNF502 (zinc finger protein 502)
Homo sapiens, ChEA3 tissue library, ovary

Content: genes co-expressed with the factor in samples of this tissue

Co-expressed genes (300):
ZNF626, NDUFA5, MAT2B, ZNF322, EPM2AIP1, ZNF680, SDHAF3, PLSCR1, LZTFL1, TMEM14B, PCMTD2, CEP70, FPGT, HBP1, ANKRD49, GLRX5, PCNP, TMEM87B, ZNF229, ZBTB44, POT1, ARL14EP, PPP4R3B, CARF, ZNF572,
GRHL1, NIPSNAP2, NDUFB1, WDR48, CRBN, FAM8A1, FBXL5, FUNDC2, MAGEH1, CHODL, NIF3L1, TMEM230, RNF13, ZIK1, TXNDC16, PRIMPOL, ATP6AP2, AZIN1, RP5-860F19.8, ARHGEF3, APPL1, LYRM1, BTN3A1, KANSL1L, ZNF800,
TBC1D15, ZNF420, PPP1R27, TCTA, TAF1B, TMEM14C, RP11-255H23.2, ZNF737, TMEM128, LMBRD1, LAMP2, MAGT1, ARPC5, RBBP4, ZKSCAN1, NR1D2, TUBBP10, ENPP4, RP11-478C6.6, SLC35A5, GNAT2, CH17-78J1.1, ARF4, CREB1, ZNF649,
FRMD4B, CMTM6, MPP7, RBBP4P1, ZNF880, KLF3, ZNF148, SPAG16, TATDN1, ZNF197, ZNF623, N4BP2L1, BMPR1B, SELENOF, CHORDC2P, PCMTD1, TAF7, MAGED2, MYNN, TMEM165, AHR, OMA1, PUM2, TSPAN6, TMEM267,
MOB4, VN1R85P, ATP5PB, ZNF140, PNRC1, ZNF138, LGALSL, FASTKD2, RPL39, TCAIM, ADD3, SERPINB1, NCK1, EIF2AK2, RP11-313J2.1, CRIPT, GOLM2, ORC5, TMEM59, WDR5B, CIAO2A, PMPCB, SCAF11, SACM1L, CTDSPL2,
BACE1, PURB, SYPL1, DOK5, MBOAT1, CCZ1, CHMP1B2P, KATNBL1P2, SCP2, ZNF208, ZNF582, PPA1, AC226119.4, ZNF93, ING4, MIER1, ZNF253, HSD17B12, BLOC1S1, SLC31A1P1, PLSCR4, COMMD3, KLHL24, ALG10B, SPATA17,
THNSL1, HIGD1A, RP11-1267H10.2, PRELID3B, NAB1, ABHD16A, ASNSD1, GUCY2GP, STMP1, GOLGA7, CD9, PSMB8, PPP4R2, NAMPT, ATL2, TMED10, ZNF560, CCDC91, GPR26, C6orf62, CEPT1, COMMD2, IKZF5, ADNP, HIPK3,
RP11-340I6.5, AC002519.6, ZNF518A, TC2N, RPS18, SSR1, CDK2AP2P2, CEACAMP2, AC005086.3, CGGBP1, ATP5PD, ZNF124, SLC25A46, ATOSA, ZNF681, CXADR, CTNNB1, ESRP1, TIA1, ARV1, BKGD, LRRC37A14P, AC098824.6, RP11-43P8.2, FBXL3,
USP53, NARS2, TMEM50B, ZNF22, SRP9, VDAC2P1, TMEM184C, KRCC1, GORAB, HNRNPLL, HINT1, Z95114.7, ST3GAL6, NUB1, SUPT20HL2, CDK4P1, CREBRF, OR8K4P, MTATP6P20, GPM6B, RP11-62H7.3, ARHGAP42P2, ZNF709, WDSUB1, HMGB3P2,
COX7A2L, PEX19, RP11-549B18.3, CFI, PA2G4P2, ZNF14, ANKIB1, CBY1, SDHCP4, AC073063.10, RP5-1059H15.1, DIPK2A, TPM3P2, MTFR1L, HMGB1P16, CCDC121, HMGN4, ZFR, AC098817.5, ZNF252P, PAN3, USP51, CTD-2207L17.1, KRABD1, CLDN12,
ZNF300P1, TLR3, TMEM168, ZNF627, RGN, SGMS2, SINHCAF, MOB3B, KRIT1, AF121897.4, ZNF146, SLC30A6, ZNF254, IFNGR2, RP11-692C23.1, PTGES3P1, OR4C14P, H3-3A, MTATP8P2, MTCYBP23, LARP1BP1, OR7G1, TBC1D23, LGALS9DP, OR6C69P,
AC115617.2, PPP1CB, RP11-403I13.9, AGL, MAP3K13, CH507-254M2.5, TRUB1, CTBP2P4, RP4-535B20.2, HNRNPA1P24, NPRL2, GGPS1, IFT74, ZBTB41, TANK, USP17L9P, LRRC75A, RP11-166J5.1, ZNF260, MIA, KCND2, RBM48, ZNF770, GTSF1L, RP11-648L3.1
